# trichinosis

Organism: Mus musculus
Source: Alliance of Genome Resources disease annotations
Evidence codes: IEA electronic annotation

A parasitic helminthiasis infectious disease that involves parasitic infection of animals and humans by Trichinella spiralis, Trichinella nativa or Trichinella britovi. Intestinal invasion causes diarrhea, abdominal pain and vomiting. Larval migration into muscle tissues can cause periorbital and facial edema, conjunctivitis, fever, myalgias, splinter hemorrhages, rashes, and blood eosinophilia. Myocarditis, central nervous system involvement, and pneumonitis can also occur.

Associated genes (1):
- Slc17a8 (solute carrier family 17 (sodium-dependent inorganic phosphate cotransporter), member 8): marker via orthology, IEA based on Slc17a8 (Rno)

Identifier: DOID:9784
Synonyms: human trichinelloses; Human Trichinellosis; trichinella spiralis infection; Trichinelliases; Trichinelliasis; Trichinelloses
Parent terms: is a Enoplida Infections
